Relations of Homo sapiens IGKV1-17 in curated interaction databases, through Pathway Commons

IGKV1-17 interacts with CFTR (IntAct) [PMID 29924966].